Set: RPS6KA2
Species: Homo sapiens
Database: Harmonizome dataset Pathway Commons Protein-Protein Interactions
Description: ribosomal protein S6 kinase, 90kDa, polypeptide 2. This gene encodes a member of the RSK (ribosomal S6 kinase) family of serine/threonine kinases. This kinase contains 2 non-identical kinase catalytic domains and phosphorylates various substrates, including members of the mitogen-activated kinase (MAPK) signalling pathway. The activity of this protein has been implicated in controlling cell growth and differentiation. Alternate transcriptional splice variants, encoding different isoforms, have been characterized. [provided by RefSeq, Jul 2008] (NCBI Entrez Gene Database, 6196)
Link: http://www.ncbi.nlm.nih.gov/gene/6196
Set type: interacting protein
Association: protein-protein associations from low-throughput or high-throughput protein-protein interaction data
Measurement: association by data aggregation

Genes (547):
AAK1 AARS1 ABCD1 ABL2 ACACA ACLY ACOT8 ACOX3 ACTB ACTG1 ACTG2 ACTN1 ACTN2 ACTN3 ACTN4 ACVR1 ACVR1B ACVR2B ADAM28 ADCK1 ADK AFF4 AFG3L2 AGPAT5 AHCY
AIMP1 ALAD ALDH18A1 ALDH1L2 ALDH2 ALDOA ALPK3 ANAPC5 ANAPC7 ANP32A ANXA2 AP1B1 AP2A1 AP2B1 AP2M1 AP3B1 APEH ARAF ARHGAP4 ARHGEF2 ARHGEF7 ATAD1 ATAD3A ATAD3B ATAD3C
ATF2 ATG7 ATL3 ATP1A1 ATP1A2 ATP1A3 ATP1A4 ATP2A1 ATP2A2 ATP2A3 ATP2B1 ATP2B2 ATP2B3 ATP2B4 ATP4A ATP5F1A ATP5F1B ATP5F1C ATP6V1A ATP6V1B2 ATP6V1H ATXN10 AURKA AURKB AZI2
BABAM2 BAD BAG6 BMP2K BMPR1A BRAF BRD3 BRD4 BTK BUB3 BZW2 C2CD5 CAD CAMK2B CAMK2D CAMK2G CAMKK2 CAND1 CANX CAP1 CAPN2 CAPZA1 CARD9 CARS1 CAT
CCNH CCT2 CCT3 CCT5 CCT6A CCT7 CCT8 CDC37 CDK1 CDK12 CDK13 CDK2 CDK5 CDK7 CDK9 CEBPB CEP350 CHI3L1 CKAP4 CLGN CLK1 CLTC CNOT10 CNOT11 CNOT3
COLGALT1 COPA COPB1 COPB2 COPE COPG1 COPG2 COQ8A CORO7 CPSF6 CPT1A CREB1 CREBBP CSDE1 CSE1L CSK CSNK1A1 CSNK1D CSNK1E CSNK1G3 CSNK2A1 CSNK2A2 CSNK2B CSTF3 CTPS1
CTPS2 CUL4A CUL4B CYFIP1 CYFIP2 CYRIA CYRIB DARS1 DCK DCTN2 DCTPP1 DDB1 DDOST DDR1 DHCR24 DHCR7 DHPS DHX15 DHX9 DLST DNAJA1 DNAJA2 DNAJC9 DNM1 DNM1L
DNM2 DNM3 DOCK8 DOK1 DOK2 DPYSL2 DYNC1I2 DYNC1LI2 DYRK1A EEF1D EEF1G EEF2 EFTUD2 EIF2AK1 EIF2AK4 EIF3B EIF3D EIF3F EIF3H EIF3J EIF4A1 EIF4A2 EIF4G1 EIF4G3 ELMO2
EPHB1 EPHB2 EPHB4 ERGIC3 ERLIN1 ERLIN2 ESYT1 ESYT2 EXOC5 FAF2 FAR1 FASN FDFT1 FER FGFR1 FKBP8 FLNC FOS FRYL FYN G3BP1 GAK GALK1 GAPVD1 GARS1
GART GFPT1 GFPT2 GMPS GNA12 GNA13 GNAI2 GNAI3 GNAL GNAO1 GNAS GNAT3 GRAMD1A GRK2 GRK3 GRN GSK3A GSK3B HADHA HADHB HARS1 HAT1 HCK HEATR3 HIPK1
HMGB1 HNRNPD HNRNPH1 HNRNPM HNRNPR HNRNPU HRNR HSP90AA1 HSP90AA2P HSP90AA4P HSP90AB1 HSP90AB2P HSP90AB4P HSP90B1 HSPA9 HSPD1 IARS1 IDH1 IDH2 IKBIP IKBKB IKBKG ILKAP IMMT IMPDH2
INPPL1 IPO5 IPO7 IPO8 IPO9 ITGB2 JAK1 JAK2 JUN KARS1 KCTD12 KHSRP KIF5A KIF5B KIF5C KIT KLC1 KPNB1 KTN1 L1CAM LANCL1 LARS1 LCP1 LIMK1 LIMK2
LMAN2 LPCAT1 LPCAT2 LRPPRC LRRC8C LSM14A LYN M6PR MAGI1 MAP2K1 MAP2K2 MAP3K11 MAP3K2 MAP3K3 MAP3K4 MAP4K2 MAP4K5 MAPK1 MAPK12 MAPK14 MAPK15 MAPK3 MAPK6 MAPK7 MAPK8
MAPK9 MARK1 MARK2 MARK3 MARK4 MARS1 MASTL MAX MCM2 MCM4 MCM6 MELK MLLT1 MNAT1 MOGS MSH2 MTA2 MYC MYH9 MYO1E MYO1F NAV1 NCAPG NCK2 NCKAP1L
NCSTN NDUFS1 NEK11 NEK9 NIBAN1 NLK NOMO1 NONO NQO2 NRDC NSF NTRK1 NUCLEOLIN OGDH OGDHL OLA1 OPLAH OTULINL PABPC1 PABPC3 PABPC4 PAICS PAK4 PCBP1 PCBP2
PDCD6IP PDE4A PDHA1 PDHB PDIA6 PDPK1 PFKL PFKP PHF3 PHGDH PIP4K2C PKM PKMYT1 PKN1 PKN3 PLAA PLIN3 PLK4 PLOD1 PLS1 PLS3 POLD1 PPA2 PPP1CA PPP1CB
PPP1CC PPP2CB PPP2R2A PPT1 PRKAA1 PRKAB1 PRKAB2 PRKACA PRKACB PRKAG1 PRKCA PRKCB PRKCD PRKCE PRKCQ PRKD2 PRKDC PRMT1 PRMT5 PRR4 PSMC3 PSMC4 PSMC5 PSMC6 PSMD1
PSMD11 PSMD12 PSMD13 PSMD14 PSMD2 PSMD3 PSMD6 PSMD7 PTK2 PTK2B PTPN18 QARS RARS1 RBBP4 RIPK2 RNH1 RNPEP RPLP0 RPS6 RPS6KA1 RPS6KA3 RRM1 SACK1A SART3 SCAMP3
SCCPDH SCFD2 SCYL1 SDHA SEC16A SEC23B SEC63 SERPINB8 SERPINH1 SF3A1 SFXN3 SH3BP1 SHANK1 SHC1 SIK2 SIK3 SLC1A5 SLC25A12 SLC25A13 SLC25A24 SLC3A2 SLC7A5 SLK SMARCB1 SPEG
SQOR SRC SRF SRPRA SRRM2 SSB STAT3 STK16 STXBP2 SUN2 SURF4 SYK SYNCRIP TANK TAOK1 TAOK3 TARS1 TBK1 TBKBP1 TEC TECR TEK TESK2 TGFBR1 TIMM50
TLK2 TMEM94 TMPO TMX1 TNFRSF14 TNIK TNK1 TNK2 TNPO1 TNPO2 TPP1 TRAP1 TRIM28 TRIP13 TTN TUBA1B TUBAL3 TUBB1 TUBB3 TUBB4A TUBB8 TUFM TYK2 UBA1 UBA7
UBC UBE3C ULK3 UQCRC2 USP15 VARS1 VCP VDAC2 VPS35 WASHC5 WDR77 WEE1 XPO1 XPO4 XPO7 XPOT XRCC4 XRCC5 XRCC6 YES1 ZMPSTE24 ZWILCH
